Organism: Homo sapiens
Source: Alliance of Genome Resources disease annotations
Evidence codes: IAGP association of genotype and phenotype

Associated genes (1):
- SLC2A1 (solute carrier family 2 member 1): implicated, IAGP PMID:21135204; IAGP PMID:23427181

Disease: myelomeningocele
A spina bifida characterized by protrusion of the spinal cord through an opening, covered by meningeal membranes.
Identifier: DOID:0060326
Synonyms: acquired meningomyelocele; acquired meningomyeloceles; Acquired Myelomeningocele; acquired myelomeningoceles; meningomyelocele; Meningomyeloceles
Parent terms: is a spina bifida; is a neural tube defect; is a spinal cord disease
